Organism: Homo sapiens
Source: ChEA3 tissue library, lung
Content: genes co-expressed with the factor in samples of this tissue

Co-expressed genes (300):
BANP, SCT, GOT2P3, PDE6G, GDI2P2, AC006539.6, AC016724.6, RP1-241P17.4, SNRPGP10, CTC-512J14.1, HMGN2P39, SDHAF1, ANXA2R, CTD-2062O1.1, RP11-118D22.3, RP11-144C9.1, TMEM161A, RP11-305M3.2, RP11-67P15.1, RP11-489M13.3, BATF2, HAPLN3, UBE2J2, RP11-895M11.2, SLX9P1,
SUMO2P1, LRRC14, ABHD8, RP11-72H11.1, TRBV1, RPL12P18, RP11-34H11.6, P2RX5, POLDIP3, RPSAP27, HNRNPKP2, RPS15AP12, ALKBH5, NFKBIL1, SIGIRR, CYCSP11, CLIC3, RP11-732A19.1, ENOPH1, RP11-501C14.9, RP11-1E1.2, COMTD1, CTU1, TIMM22, RBM8B,
STIMATE, ZNF875, DEGS1, RAMACL, DHRS13, MRPS18B, SRP72, DCAF11, CCR12P, GTF2E2, UBE2F-SCLY, BX255923.2, F8A3, TRAJ4, RP11-152F13.10, GUK1, MIF, TRAJ12, DIABLO, RBM17P4, RP11-598P20.5, THAP7, RAB39B, ABBA01000934.1, TRAJ22,
SNAP47, RP11-288E14.2, FBXL16, RPL31P33, TRAV8-3, PIP4P1, RP11-15J10.1, ITPK1, TRGJP1, RP11-302F12.1, MARK2P10, FBXW5, SLC1A4, CD7, AC098614.1, ACO2, SMAP1, KCNQ1, ING2, CLN8, CDC26, ECHS1, TRAV8-4, DOLPP1, CREM,
SUMO2P10, ACER1, TMUB1, CRIPTO3, TRAJ11, MAP2K3, TPI1, PPP2CA, NR1H2, HLA-P, ZNF689, ZNF32, PYGO2, SLC25A6P2, CLPP, TSSC4, ATP5F1EP2, RP11-29O6.2, CHIC2, RP11-665C16.9, FYN, XCL1, RNPS1, RNF10, CTD-2012J19.2,
TNFRSF18, RP11-240E2.2, MFNG, PHF1, ITGB7, BLOC1S4, UQCRFS1P1, CASC3, RP11-705C15.2, ZNF296, HOXB2, GATA3, CPNE7, SNRNP40, INPP5K, AC007881.4, TRAV23DV6, MAF1, MSX2P1, SNRPGP12, RPS3AP3, PITHD1, RP11-382N13.1, PDE6D, VPS18,
SNRPCP9, RP11-49K24.6, SLC61A1, TRAV26-2, CDK2AP2, GPR150, RP4-781L3.1, TMEM203, RP4-764D2.1, NFKB1, TSFM, F8A1, CTD-2287O16.1, RAC1P2, RPS27P22, SGSM3, LHPP, CYB561D2, HNRNPA1P19, S1PR4, ADPRM, BTG1, PELO, GPI, HUS1B,
PRPF31, FTH1, SIPA1L1, GET3, FHL3, TRBV6-4, YWHABP2, P4HA1, TREX1, FUT7, FBXL14, PRELID1P1, DDIT4, FBXL15, NAPRT, XCL2, BCKDK, HTRA2, PGP, ATP6V0D1, DEF6, RUBCN, TRAJ54, NSMCE3, SNAI3,
TNFSF11, TNFAIP8, COMMD7, COX7CP1, LHFPL7, DEDD2, COX17P1, ARMC5, CD53, TRAV1-1, RP11-49K24.5, SSTR5, RP11-234B24.6, LPXN, MX2, RNASEK, IL2RG, SLC25A38, SELENOK, TCF7, EED, ORAI1, PRR7, NHERF1, EPCIP,
ZNF410, DHCR7, RP11-210H10__A.1, TSHZ1, HIF1AN, CDR2, CHST7, DNAJB9, ARHGAP9, MARK3, TRGC1, RP11-500M8.7, TBCC, MUL1, RCE1, UQCC4, TRAV30, SLCO4A1, SYTL3, TRAF2, CCM2, FPGS, HSPE1-MOB4, ISG20, RELB,
ORAI3, IGFLR1, RETREG1, ALDOA, IL23R, JAML, AMZ2, TNIP2, RANGRF, SIAH2, BACH2, RP11-1348G14.1, PIM3, PGAM1P5, ID2, PRR34, LRRC24, PNRC1, INTS5, LSM11, TNFRSF4, RP11-576C2.1, ZNF821, YRDC, TMEM121,
RP4-765C7.2, PDXP, KBTBD4, ZNF524, GAPDHP27, RP11-214O14.1, SNX11, RPL13AP20, SPCS2P4, ZHX2, NFIL3, RNF113A, RP11-251G23.2, RP11-23J18.1, ENDOG, RBBP4P5, TBC1D10A, CSF2, POP7, SLX9, RPS27P29, ABHD17B, RAB9A, ALDOC, DCTN3

Transcription factor: ZNF574 (zinc finger protein 574)
